Organism: Xenopus tropicalis
Source: Gene Ontology annotations
Aspect: biological process
Evidence codes: IBA biological aspect of ancestor; IEA electronic annotation

Genes annotated directly (2):
- efnb2 (ephrin B2): acts upstream of or within, IEA | involved in, IBA
- lama1 (laminin subunit alpha 1): involved in, IBA

Further genes annotated to more specific terms (61):
- flt4 (fms related tyrosine kinase 4)
- XB5871033 (provisional ortholog of core 1 synthase, glycoprotein-N-acetylgalactosamine 3-beta-galactosyltransferase 1)
- tfap2b (transcription factor AP-2 beta)
- aga (aspartylglucosaminidase)
- ccm2 (CCM2 scaffold protein)
- rasip1 (Ras interacting protein 1)
- aplnr (apelin receptor)
- nrp2 (neuropilin 2)
- ackr3 (atypical chemokine receptor 3)
- vegfb (vascular endothelial growth factor B)
- vegfd (vascular endothelial growth factor D)
- ramp2 (receptor activity modifying protein 2)
- loxl2 (lysyl oxidase like 2)
- acvrl1 (activin A receptor like type 1)
- kdr (kinase insert domain receptor)
- sox17a (SRY-box 17 alpha)
- pdgfb (platelet derived growth factor subunit B)
- pknox1 (PBX/knotted 1 homeobox 1)
- tbx4 (T-box 4)
- nrp1 (neuropilin 1)
- rnf213 (ring finger protein 213)
- tek (TEK receptor tyrosine kinase)
- LOC100486030 (glycoprotein-N-acetylgalactosamine 3-beta-galactosyltransferase 1)
- prcp (prolylcarboxypeptidase)
- pdcl3 (phosducin like 3)
- kdrl (kinase insert domain receptor like)
- meis1 (Meis homeobox 1)
- tcf21 (transcription factor 21)
- esm1 (endothelial cell-specific molecule 1)
- pdgfrb (platelet-derived growth factor receptor, beta polypeptide)
- sox18 (SRY-box 18)
- e2f7 (E2F transcription factor 7)
- itga2b (integrin subunit alpha 2b)
- amot (angiomotin)
- epas1 (endothelial PAS domain protein 1)
- apold1 (apolipoprotein L domain containing 1)
- ptprb (protein tyrosine phosphatase, receptor type B)
- e2f8 (E2F transcription factor 8)
- hpse (heparanase)
- angpt2 (angiopoietin 2)
- adgra2 (adhesion G protein-coupled receptor A2)
- angpt1 (angiopoietin 1)
- fgfr2 (fibroblast growth factor receptor 2)
- LOC100486174 (glycoprotein-N-acetylgalactosamine 3-beta-galactosyltransferase 1)
- reck (reversion-inducing-cysteine-rich protein with kazal motifs)
- rnf213.2 (ring finger protein 213 gene 2)
- itga5 (integrin subunit alpha 5)
- srf (serum response factor)
- itgav (integrin subunit alpha V)
- LOC100485879 (glycoprotein-N-acetylgalactosamine 3-beta-galactosyltransferase 1)
- ccbe1 (collagen and calcium binding EGF domains 1)
- amotl1 (angiomotin like 1)
- hhex (hematopoietically expressed homeobox)
- plekhg5 (pleckstrin homology and RhoGEF domain containing G5)
- scg2 (secretogranin II)
- amotl2 (angiomotin like 2)
- pdgfa (platelet derived growth factor subunit A)
- calhm4 (calcium homeostasis modulator family member 4)
- c1galt1 (core 1 synthase, glycoprotein-N-acetylgalactosamine 3-beta-galactosyltransferase 1)
- LOC100486323 (glycoprotein-N-acetylgalactosamine 3-beta-galactosyltransferase 1)
- vegfa (vascular endothelial growth factor A)

GO term: blood vessel morphogenesis
The process in which the anatomical structures of blood vessels are generated and organized. The blood vessel is the vasculature carrying blood.
Identifier: GO:0048514
Parent terms: is a tube morphogenesis; part of blood vessel development
Child terms with annotated genes: angiogenesis (57); vasculogenesis (8); artery morphogenesis (1); venous blood vessel morphogenesis (1); glomerulus vasculature morphogenesis (1)
